Organism: Canis lupus familiaris
Source: Gene Ontology annotations
Aspect: molecular function
Evidence codes: IBA biological aspect of ancestor; IEA electronic annotation

Genes annotated directly (2):
- GOT1 (glutamic-oxaloacetic transaminase 1): enables, IEA; IBA
- GOT2 (glutamic-oxaloacetic transaminase 2): enables, IEA; IBA

GO term: L-aspartate:2-oxoglutarate transaminase activity
Catalysis of the reaction: L-aspartate + 2-oxoglutarate = oxaloacetate + L-glutamate.
Identifier: GO:0004069
Synonyms: L-aspartate:2-oxoglutarate aminotransferase activity
Parent terms: is a amino acid transaminase activity
